Organism: Drosophila melanogaster
Source: FlyEnrichr library GO Biological Process 2018
Set type: genes annotated to a Gene Ontology biological process

Genes (28):
CG11828 CG15539 CG15864 CG18231 CG18233 CG18234 CG18749 CG31013 CG31016 CG31021 CG31371 CG31524 CG32199 CG32201 CG34041 CG34345 CG4174 CG9698 Hph PH4alphaEFB PH4alphaMP PH4alphaNE1 PH4alphaNE2 PH4alphaNE3 PH4alphaPV
PH4alphaSG1 PH4alphaSG2 sud1

Gene list: peptidyl-proline hydroxylation (GO:0019511)
